abnormal kidney blood vessel morphology
Mus musculus (genes given as human orthologs), Harmonizome dataset MPO Gene-Phenotype Associations

any structural anomaly of the network of tubes that carries blood through the organ of excretion (Mammalian Phenotype Ontology, MP_0000530)

Link: http://www.informatics.jax.org/searches/Phat.cgi?id=MP:0000530
Set type: phenotype
Association: gene-phenotype associations from phenotyping studies of knockout mice
Measurement: association by various assays depending on phenotype

Genes (61):
ABCC6, NOS3, CFH, PLEKHG5, RGS2, COL4A5, CRIM1, LAMA5, VEGFA, SLC2A10, FOXC1, ACE, NFE2L2, AGT, MYO1E, BDKRB2, ARHGDIA, LCAT, CLU, INS, ITGA3, FOXC2, LMX1B, FAS, COL4A3,
FAM20A, GDNF, TRAF3IP2, RRM2B, FRAS1, CD151, TUSC2, AHR, FBLN1, BCL2, APOE, MGP, WT1, NOTCH2, MPV17, NPHS2, AGTR1, LAMC1, PLG, BCAM, CCN3, LEFTY1, SLC14A2, REN, GOLM1,
TCF21, CXCR4, BMP5, PDGFRB, PTGIS, PECAM1, MARK2, PLVAP, PDGFB, ACTN4, PKHD1
